NONHSAG038602
Homo sapiens, miEAA, NPInter mature

microRNAs (11):
hsa-miR-106b-3p, hsa-miR-361-3p, hsa-miR-381-3p, hsa-miR-526b-3p, hsa-miR-93-3p, hsa-miR-20b-3p, hsa-miR-519d-3p, hsa-miR-190b-5p, hsa-miR-190a-5p, hsa-miR-106a-3p, hsa-miR-300
